# TRAFD1 (TRAF-type zinc finger domain containing 1)

Organism: Homo sapiens
Source: ChEA3 tissue library, other lower GI
Content: genes co-expressed with the factor in samples of this tissue

Co-expressed genes (300):
RHOA, STAT5B, SNX12, ANXA6, NFKB1, PI4KA, STAT5A, USF1, CAP1, PLEKHO2, IFNGR2, ARHGDIB, RPA1, WBP1L, XPNPEP1, FERMT3, MAPRE1, QRICH1, MAN2B1, ISCU, ADGRE5, SLC25A3, HDGF, ARPC2, PEX5,
HCLS1, PARVG, IP6K1, CRKL, RAC2, PPIF, UBE2Q1, WDR1, PGK1, TRAF3, STOM, PEX19, DDX23, MTCH1, ADAR, TRPC4AP, PRPF8, BCL2L2, MAPKAPK2, SEC24C, CORO1C, HLA-DPA1, PLAT, POLG, CSF1R,
SEPTIN8, ARHGAP9, ARAP1, STAT1, COPA, IRF9, TMEM248, HNRNPUL2-BSCL2, APH1A, TLN1, CD4, COTL1, ISY1-RAB43, ARHGEF11, C1QB, LAPTM5, EXT2, C1S, ESYT1, CHTF8, PYGO2, PHF19, MFN2, ARHGAP25, DHX38,
AMBRA1, PSAP, SMG5, CTC-435M10.3, ITGB2, YKT6, PHC2, ALDH9A1, ASXL1, MSN, TGFBR2, VOPP1, SMAP2, ASB1, CUL1, CDC25B, PFKM, CTDSP2, RNF4, WIPF1, PBXIP1, RASSF5, GCN1, RAF1, BTN3A1,
GANAB, SLC23A2, HNRNPL, DOK2, CD14, TXNDC5, UBE2Z, YWHAH, MCAM, SIRPG, FBXO7, PPP1R18, GNB1, CNBP, ACTG1, OAS3, ABL1, AP2M1, ACLY, RIPK1, ITPR1, C1QC, FKBP15, LCP2, KANK2,
SNRNP200, PLAU, TXLNA, CHST15, CALCOCO1, IL10RA, PGD, M6PR, USP19, SETD3, CD53, CXCL12, DAZAP2, APP, PSMA5, PIEZO1, CD300LF, STAT2, PTPRA, HLA-DPB1, HNRNPF, ZDHHC3, TYRP1, SF3A1, KCTD10,
IRAG1, CLSTN3, CASC3, ATP5F1B, RNF19B, PHF1, MDH1, C1QA, ICAM1, AGPAT1, LTAP1, RFTN1, PPT1, RP11-343C2.11, ZNF384, ADD1, RAB32, CPSF7, PTPRE, TMEM176B, ALAS1, ARHGAP30, UQCRC2, ZC3H7B, MYO9B,
HIVEP3, FMNL3, NECAP2, CORO1A, PTTG1IP, MRPS27, BLTP2, APMAP, TNFAIP1, B4GALT5, CYFIP1, TMX2, PITPNA, MYD88, FYN, GRB2, EPHB4, DLST, ABHD2, DDB1, CTSB, NOP9, PREX1, SRPRA, SENP3,
RNF114, GNA12, LTA, CCAR2, FAM219A, RUSF1, LCP1, TFE3, SLC25A28, TENT4A, AAMP, TRAPPC14, JADE2, AARS1, FGD3, LPCAT1, FAM168B, CD300A, ILRUN, SLC12A4, EIF4H, APOBR, VAMP3, CTSZ, TPD52L2,
TRAF1, SLAMF8, GHITM, PGAM1, TATDN2, EDEM1, STAB1, GBP1, HCK, CAMSAP1, NCF4, EEF2, OPTN, GOSR2, SIRPA, MROH5, JAML, HIBADH, PNMA1, QARS, PIK3R5, ACOT7, DCAF8, SPTAN1, DIDO1,
JAM3, KDM5C, SEPTIN6, ARHGAP4, CAD, COL4A2, MS4A6A, LDB1, UQCRFS1, CSF1, TMBIM1, CMKLR1, FLII, VSIR, LASP1, NCSTN, KCNAB2, NRROS, JAK1, EEF1A1P6, PIK3AP1, PI4K2A, DCTD, TRRAP, ESYT2,
IST1, SUPT6H, RNF112, HTT, CTSC, FCHSD2, CD40, UBAP1, ATP8B2, SVIL, MAU2, TNFRSF1B, UBE3C, ETS2, DOCK2, HLA-DRA, PXDC1, RBM14, UBC, PIM1, FYCO1, KDM3B, IGF2R, OR2I1, EHBP1L1
